Anteromedial visual area, layer 6a
Mus musculus (genes given as human orthologs), Harmonizome dataset Allen Brain Atlas Adult Mouse Brain Tissue Gene Expression Profiles

Set type: tissue
Association: gene-tissue associations by differential expression of gene across tissues
Measurement: gene expression by in situ hybridization

High expression (581):
DENND6A, PTGES3L, CFAP251, DYNC2I1, ADNP2, VPS13A, GNA12, MYBL1, ELP5, TG, FGF5, CD2BP2, GPI, LPCAT4, DSCC1, SYP, PIM3, GRAP, DNAH10, SLC14A2, CCDC90B, FGF6, SMYD5, ACOT9, OXCT1,
VGF, ARL16, SACK1F, C17orf67, CDIPT, H1-6, ZNF569, HMGCR, NEMP1, TRIM54, CCN1, DOC2A, FNDC4, TRIB1, CLSTN3, GATD1, CNKSR1, DUSP3, CENPB, GNL1, BCL2L14, OR2AG1, GIPC2, ELP6, BCL7A,
NKAPL, SRD5A2, DIAPH3, UQCC4, TAS2R40, IL23A, ZSCAN5B, CHAC2, CLK3, CEND1, MTO1, MARCHF9, CREBBP, MTERF2, MRPL48, SPRED2, NR0B1, IKZF2, HEATR3, STEEP1, CDH19, IGSF9B, TTC13, ITPRID1, GRK6,
TOGARAM1, FBXW5, LAMC2, POP7, TRDMT1, GLT8D2, POLRMT, LOC100129924, TAS2R13, SUSD5, GADD45B, SLC39A8, KIF2C, DCBLD2, MEF2D, ENGASE, SACK1A, PFKP, SH2B2, PIGH, PSMC3, DENND5B, KRT80, NUDT5, CD34,
LSM6, FHIP1B, KLF9, PPIF, LRFN3, FLAD1, PPME1, ETV2, HKDC1, DHH, C2orf80, ANTXR2, ZDHHC16, SCN1B, CYB5R2, SCRN3, HAS2, ATP1A1, PLCL2, TRA2A, SIN3A, CGGBP1, PHF21B, MAP3K9, RAB11FIP4,
RAB3D, TRAPPC6A, PGAM5, PPP4R2, LRATD2, MYL4, TRPA1, PPAT, PDLIM1, TICAM2, SCARF1, UBE2I, ZIC4, ATP12A, C6orf120, IFT70B, TIMMDC1, ZYG11A, DCTN6, NLN, FANCD2OS, BPIFB2, GRPEL2, TESMIN, ARCN1,
TNFSF18, PIK3R2, SMTNL1, IL17A, SEC11A, DCLRE1A, MTERF1, EID1, TRIM47, ARL13B, STX1B, BHLHE40, JCAD, PROCR, RHOBTB2, AKAP7, CSTA, ASAP1, ATPAF2, SHMT2, IL18R1, CAMK1G, SYT8, PPM1H, ATP2C1,
LIPG, JADE3, ST6GALNAC2, TPPP, TTBK1, GMEB2, PGM2L1, LOC102723903, SCAMP5, PLA2G12A, FLJ22184, DPEP2, VSIG4, NRN1, ADPGK, MTF2, PSD3, SPAM1, MADD, HERC4, SLC46A1, RNF126, POFUT3, ADAMTS7, SHB,
EID2, OR10J5, CDH12, IFNB1, DNAJC28, RHBDL2, AGXT, ARV1, WDR45B, PSMC3IP, SOX18, TRIM32, POLR2E, TGM4, NGRN, UNC50, ADAM15, OR2C1, ADRA1A, IER5, AP4S1, SRP68, PAMR1, REG1B, PPID,
DKKL1, TPH1, UPB1, GLMN, RCN3, KLF15, CCDC12, TUFT1, ETV5, DHPS, ZDHHC18, IGFBP4, TBR1, MRGPRX1, SELENOK, SPPL3, PIN4, RAI1, WDR54, IGSF6, NEUROG1, CCDC80, SLC6A17, NLRP2, IL17RA,
EIF3C, HOXA6, TAB2, NRXN1, ZNF394, UBTD2, KCNH3, EPHB6, CCAR2, LIN28A, USP30, KATNAL1, SLITRK1, ZNF143, DCLK1, MTA2, MBOAT2, PLPP2, NUP160, GALE, PHF24, GIPC1, FXYD4, FADD, C14orf93,
VTI1A, KBTBD4, H3C15, TDRD9, TAF5L, FGG, ZRANB3, WFIKKN2, CCKBR, WBP11, ARF1, SPATA2, KBTBD2, NPTX2, TLX3, BTBD8, MYLK3, FCN1, MED14, RILPL2, SLC25A46, MS4A2, PDGFB, POLR2H, RETREG2,
GPATCH8, GNL3, ARNT2, TBC1D30, POLR2G, FMR1, CBX1, BEST1, LARP4B, FOXR2, QRFPR, PEX11A, BABAM2, SSTR4, MAFF, SLC27A5, SATB2, KDM4C, MED22, PURB, JPT2, DUSP14, WDR86, ZNF334, TTC21B,
RBM48, PTPN20, TNPO2, LYG2, ENPEP, POMGNT1, INSM2, CCK, ZFAND3, CIT, PDXP, FPGT, GALNT9, WDR83, CORO1A, HUS1B, VIPR1, SYCP1, SMPDL3B, DDHD2, SPATA25, IRF2, FRMD6, NHERF4, OSBPL10,
NR4A3, DPP10, RTBDN, CXXC4, GNB1, ITGAL, OBP2B, ANGEL1, NECAP2, SLC50A1, AP4E1, CEP57, CYB561, OPN1SW, ART1, ZNF426, GINS1, PRKCB, TGFBR3, SLC39A10, ELOVL2, SH3GL2, ARC, TRAPPC3, OTUD6B,
PCDHGB3, LCMT2, CALHM2, RXYLT1, FAM20A, GZF1, EGR3, CXADR, INTS15, SFT2D1, PKN1, RSF1, PTPMT1, HOGA1, SMARCE1, ZSCAN30, LARP6, DKK3, ZNF606, ELL2, ARHGAP1, FGF8, THAP7, PTEN, NDEL1,
TANC2, CWC27, POLG, ST6GALNAC6, CLDN19, PLEC, AOAH, RB1, TSTD1, ADIPOR1, CDCA3, CHN1, GLP2R, TNFRSF19, BORCS5, RTN4RL2, ZGPAT, SAP30BP, KDELR1, KCNE3, KRT77, NDFIP2, CLEC18B, WDR5, SDK2,
ZBTB16, SF3A3, PPP1R3F, PTPRS, ZNF212, PFKM, KLC3, PRDM15, SNX15, KLRG2, TCAP, KBTBD12, STARD8, ARFGEF1, CYP4F12, PDS5A, MNMIP1, CAMP, HERPUD2, DIRAS2, LDB2, SGK2, IREB2, KCNK6, FOSB,
ZNF322, BRK1, FBXL14, NOC4L, SULT2B1, UBL7, RDM1, PGAP6, HAUS3, SOX17, LY6E, SPATS2L, SCN2A, OR13J1, TDP1, PDZRN3, S100A4, CD79B, LRRC4C, POPDC2, INPP5D, NHEJ1, LRG1, IL18, SRPK2,
CYFIP2, SMYD1, NR4A1, ENAM, ADRB1, STAT5A, DMRT2, SLC60A1, LIMCH1, FBH1, RPE65, CSE1L, SPRYD7, SLC30A8, TNFAIP6, E2F8, GSC2, DTL, HSF1, RBM41, BROX, PSMB3, MMP19, UBE2C, CASP16P,
DCAF5, TIMM10B, BPIFB3, CA5B, VGLL4, DUSP6, ZMYND8, TMEM132A, MAP3K5, GPR34, KPNA3, IFRD1, HYAL4, MAPK11, ZNF14, BTBD10, LTK, ASF1A, TMEM119, NUDT3, ZNF335, CTRC, PIP5K1C, CDK2AP2, TRAM1L1,
PTK2, MNT, ROCK1, IFT140, FOS, PRICKLE1, ZNF22, DCTN5, PLEKHG5, TRIM65, LAMTOR1, FAF2, CHMP7, RSPH14, SLC16A7, DTX4, CCR5, KIF26A, KLHDC3, FAM228A, CNTN3, ZKSCAN3, CCDC166, OR10W1, ZFAND4,
MAP9, EGR2, RNF111, ATRX, DCPS, PDE1A, OR13A1, TEX10, SYTL2, TREML2, HHIPL1, MMP1, CARNMT1, RFLNB, ZNF175, ARHGAP32, HACD2, CD207, RAB23, GRAMD1B, MRPL53, KCNF1, UNC13A, LOC101929327, ZC3H18,
KCNK15, CLRN1, DPY30, C3orf70, SFXN3, UNC45A

Low expression (632):
C1orf115, ELMO3, GMDS, FAM227B, CAV1, ANKRD65, MMP9, SEMA3D, SEC31B, BBOX1, TRAM2, NALCN, CD74, IRF1, C1orf53, GPRIN2, METTL18, ACAA2, KCNE4, ADAMTS12, ZBTB49, STEAP1, STYXL2, SVOPL, MAGT1,
VEGFD, LIN9, AIF1L, TMUB1, OR4C3, C9orf43, CFAP141, KCTD21, TWSG1, AGMO, CSHL1, LAMB2, ASF1B, QNG1, LEF1, EDEM1, TCN2, CNDP1, PLAAT5, PTS, CLVS2, PLGRKT, RNF151, TMPRSS12, GHR,
TOP3B, CCDC78, LILRB3, RFXANK, NELL1, PAG1, TLR8, SGPP1, DTNA, OR11H6, ACE, SLFNL1, ANKRD22, PARVA, ARHGEF16, ANXA2, ZNF780A, AVPR2, PKD2L2, FBLIM1, COLEC12, TNK1, ALS2, CDH17, TEX12,
CLEC16A, SLAMF9, CD48, GAL, IDH2, PALB2, PFN4, PAX9, OLFML1, PTH, OR1N2, DUSP13B, PLEKHF2, SLC16A4, SPEM2, FAM174C, ANGPT1, PCGF1, CALR3, GFI1B, SAMHD1, HOMER3, SPATA13, IL24, EPHX1,
OSM, DSP, REX1BD, MICU3, CD69, DLK1, RCSD1, COL4A4, LRCH1, SLC25A24, SCARB1, ACER1, CDHR1, DPY19L4, FGL1, CST3, AMDHD2, IQCB1, NXNL2, RGS3, COL5A2, LGALS9B, RRAD, TMEM186, CAPZA1,
PSTPIP1, TAP1, KCNK7, TYW5, SLC6A13, RHBDF2, SYPL1, TLR7, IL2RA, TRARG1, RFK, AP3S2, DBT, SLC26A2, LARP7, AHSG, CAPSL, SH2D1B, MYLK, NDUFAF2, ABCD4, GSTM2, BICC1, DCBLD1, SREBF1,
TNN, CD5L, TAS2R38, MMUT, SHH, MMP11, ATP6V1C1, POU2F1, PRDM6, ADI1, PLIN1, RNF223, PHACTR2, RPS12, OR4M1, RNF224, D2HGDH, TMPO, SERPIND1, PIGV, UCP3, CPN1, CMC2, P2RY10, CCDC34,
PLBD1, SLC39A12, TMLHE, LGALS8, CLK2, COL11A1, RIT2, AAAS, TAS1R2, RNF207, CFAP300, GARIN5A, QPRT, FOXA1, UGT2B28, MRPS28, SOX13, MIP, SLC16A9, CATSPER3, TEK, CASS4, TGIF2LX, VIT, GPR37,
PIGF, ENTPD2, ANGPTL4, AUNIP, CUL7, EN1, SLC22A6, TCAIM, SEC16A, HSPB1, MAGEB18, SNAPIN, LYZL1, PPCS, MBTD1, NDUFAF1, TBC1D4, DNAJB12, SLC4A4, LRRC46, DBI, ATP4A, APOE, ABHD3, ODAPH,
FKBP11, RAD51, PGM3, SLC9A3, DNAH7, NOC3L, IL6R, NMB, ZDHHC12, ZUP1, TXNDC5, CDHR5, SMARCA2, GLTPD2, MGARP, EFEMP1, PLK3, WDPCP, NHS, CATSPERB, EXO5, CD79A, AHNAK, WFDC1, CD200R1,
CDK5RAP1, CSRP2, SLC41A3, CDH3, PRELP, H1-8, MPPE1, AQP4, CYP2E1, SPACA4, DCK, SCPEP1, LRRC8E, C12orf42, RTKN2, PELI2, TMEM35A, TIGD4, CDK5, PIGP, ITGA10, KDM5D, TRAF3IP2, MEP1B, AK3,
MID1, PDIK1L, CD209, TMC4, TMEM171, FILIP1L, TGFB3, IPO13, SLC22A8, GALNT1, ADCY7, ZC2HC1C, NANOG, PRKDC, ATRAID, SMIM8, RUFY4, EPN3, SLC22A15, AUH, CTXN2, SARDH, ALKBH3, KRTCAP2, E2F4,
QKI, CNN3, GORASP2, PACRGL, APOOL, NOTCH4, NPHS2, S100A8, MIA2, PNPLA2, NATD1, IQCK, COLEC10, HDC, DDAH2, HLA-DQA1, MAP3K19, ZC2HC1B, OR52J3, CNN1, CASKIN2, HDAC2, SELENOV, SDC4, MZF1,
DNER, RIMKLA, AKR1B10, MYOM2, AXDND1, CYP26A1, ARAP1, ZSWIM3, CCL19, RPL8, PPM1N, CTNNA3, DGKA, DYTN, PLCH1, OGG1, MESP1, POMT1, TBCD, NUCB1, AOX1, TKTL2, NUP210L, MCRIP2, RBP1,
ALDH9A1, C1orf74, MMRN2, ITIH5, VPS50, MRPS22, HOOK3, NELFE, TMEM207, KCNK13, EXOSC2, DNAJC1, DENND5A, DHX34, NGDN, GJA1, LILRB4, TLN1, ELOF1, THAP2, KCTD9, F13A1, MARF1, CFAP74, PPCDC,
RNF222, SS18, LRMDA, CHID1, CDH5, CCRL2, NRROS, CD96, TRIM42, STMND1, CCDC8, PPP1R13B, KRT17, URGCP, BCHE, RAMP2, PELI3, SEZ6L2, GTF3C5, STOM, AMY2B, ADAMTS6, RAB2B, TREX1, AP3B1,
TTLL6, TSPAN4, MPDU1, STEAP4, CKB, UGT2B17, SLC2A4, ZNF687, IGFBPL1, SERP1, HAUS8, PHOX2A, CCNJ, NACA, EDDM3B, CNTLN, ZNF658, HMGA1, ADAMTS19, ELOC, VCL, ZNF383, DLX3, NRAP, HCK,
PLCB3, HAS1, POLE2, RET, PPIH, SLC25A18, ARMC6, SNED1, FREM2, FUT4, KATNA1, ILKAP, SNX20, DAAM1, NAGLU, CALB2, GLMP, CLPX, C5AR2, PLS1, IFT52, SLC26A11, CDH23, FAM216B, BGN,
GLO1, SLC16A10, FXYD1, REC8, C2CD2, CDH22, USP18, MTHFD2L, CCDC63, DYRK1A, LRRC27, COX18, CBLC, CCL11, ORMDL3, CLDN9, DNAJA4, PRELID3B, DNAJC9, UPK1B, MTAP, EVI2B, CD320, XKR8, SLC6A12,
CFAP298, DHRS7, MCUR1, ABCG2, CACHD1, DNALI1, NECAB2, RSU1, QRFP, FSHB, RASSF2, TGFBR2, LYPD8, CHTF18, FAAP20, PIK3R4, BAMBI, CREBRF, FAHD1, PAK2, GPR45, INSL5, SMARCD3, SERPINH1, GLUL,
BSG, AMBN, AMPD3, RHOF, TCP11L1, B3GNT8, SOX5, SRXN1, GTF3C2, THAP12, MORC2, ME1, MYOF, ALKBH1, YTHDF3, BBC3, TRAPPC4, PDE6D, KCNA10, RPL18A, TMEM117, IGF1, NOXRED1, CCDC177, ZKSCAN8,
THADA, ADAM28, ENTPD3, ENKD1, BCL2L12, OXLD1, FGD6, OCEL1, TMCO4, FBXL13, PRR5L, SLC6A11, APOM, NFE2, DACH1, PABPC4, MS4A13, MRPS5, KDELR2, ALKBH5, BLTP2, MT-ND3, AIMP2, RAD1, EXOSC3,
NDUFA7, FLT1, VPS35L, TADA2A, SPECC1, EBF3, AP1M1, SERPING1, SELENOP, GIMAP4, ABHD5, IPO4, SLC5A11, PTGR2, NOP9, RPL13A, C22orf23, CA14, EMC9, LSM10, FBRS, TBX6, MTUS1, SLC7A5, ALDOC,
ATOSB, CNIH1, ME2, RIDA, TXNRD3, NEFH, ESRP1, FLNA, OGFOD2, NCS1, EGLN2, SPARC, LRRC63, TMEM248, SNORC, NIPSNAP1, CAB39L, ENOX2, PRDM5, PEG10, SLC67A2, GCKR, LTBP1, TSHR, SULT1C3,
CCNE2, FAM162A, HSF2, DCT, TPPP3, ARHGEF10, ELP3, TKT, ZNF598, SMOC1, LOC730159, SFN, MCM4, C1orf146, FHL1, FRMD4A, FNDC5, TNR, PNPLA6, DPM3, KCNJ13, HOPX, CD44, SF3A1, BTG1,
HSD17B14, ANKRD13D, AMER1, AQR, SLBP, P2RY13, ITGA2B
